Organism: Homo sapiens
Source: Gene Ontology annotations
Aspect: biological process
Evidence codes: IBA biological aspect of ancestor; IC inferred by curator; IDA direct assay; IEA electronic annotation; ISS sequence or structural similarity; NAS non-traceable author statement; TAS traceable author statement

Genes annotated directly (8):
- BTLA (B and T lymphocyte associated): involved in, NAS PMID:18613837; IEA; IBA
- CD24 (CD24 molecule): involved in, IC PMID:11313396
- FGR (FGR proto-oncogene, Src family tyrosine kinase): involved in, TAS PMID:8327512
- FPR2 (formyl peptide receptor 2): involved in, IDA (occurs in macrophage) PMID:25505240
- KLRC1 (killer cell lectin like receptor C1): involved in, IEA
- KLRC2 (killer cell lectin like receptor C2): involved in, IEA
- LYN (LYN proto-oncogene, Src family tyrosine kinase): involved in, TAS PMID:15489917; ISS
- TNFRSF14 (TNF receptor superfamily member 14): involved in, NAS PMID:18613837

Genes annotated directly: involved in, IBA (4):
VAV1, VAV2, CD40, VAV3

Complexes and other annotated entities (1):
- B-T lymphocyte attenuator, BTLA-TNFRSF14 complex: involved in, NAS PMID:18613837

Further genes annotated to more specific terms (297):
A0A191URJ7, A0A1W2PQF6, A0A1W2PRS3, A0A2R8YCY7, A0A5F9Z9Y6, A0A5F9ZH88, ABL1, AKT1, AP3B1, BAG6, BANK1, BAX, BCAR1, BCL10, BCL2, BLK, BLNK, BMX, BTK, BTN1A1, BTN2A1, BTN2A2, BTN2A3P, BTN3A1, BTN3A2,
BTN3A3, BTNL10P, BTNL2, BTNL3, BTNL8, BTNL9, C3, C3AR1, C5AR1, C5AR2, CD14, CD19, CD200R1, CD247, CD276, CD28, CD33, CD38, CD3D, CD3E, CD3G, CD4, CD79A, CD79B, CD8A,
CD8B, CHUK, CLEC12B, CLEC2A, CLEC2B, CLEC2D, CLEC6A, CLEC7A, CMKLR1, COLEC10, COLEC11, CR1, CR2, CREBBP, CSK, CTLA4, DENND1B, ECSIT, EIF2B1, EIF2B2, EIF2B3, EIF2B4, EIF2B5, EP300, ERMAP,
FCAR, FCER1A, FCER1G, FCER2, FCGR1A, FCGR1BP, FCGR2A, FCGR2B, FCGR2C, FCGR3A, FCGR3B, FCHO1, FCMR, FCN1, FCN2, FCN3, FER, FFAR2, FPR1, FPR3, FYB1, FYB2, FYN, GATA3, GP6,
GPLD1, GPR32, GPR32P1, GPR33, GRB2, HCK, HHLA2, HLA-A, HLA-DPB1, HLA-DQB1, HLA-DRB1, HLA-DRB3, HLA-G, ICOSLG, IFNG, IGHA1, IGHA2, IGHD, IGHE, IGHG1, IGHG2, IGHG3, IGHG4, IGHM, IGKC,
IGLC1, IGLC3, IGLC6, IGLC7, IKBKB, IKBKG, INPP5D, IRAK1, IRAK2, IRAK4, IRF3, ITGAM, ITK, KHDRBS1, KIR2DL1, KIR2DL2, KIR2DL3, KIR2DL4, KIR2DL5A, KIR2DL5B, KIR2DP1, KIR2DS1, KIR2DS2, KIR2DS3, KIR2DS4,
KIR2DS5, KIR3DL1, KIR3DL2, KIR3DL3, KIR3DP1, KIR3DS1, KIR3DX1, KIT, KLHL6, KLRC3, KLRC4, KLRD1, LAIR1, LAIR2, LAT, LAT2, LAX1, LBP, LCK, LCP2, LILRA1, LILRA2, LILRA3, LILRA4, LILRA5,
LILRA6, LILRB1, LILRB2, LILRB3, LILRB4, LILRB5, LIME1, LIMK1, LOC128966728, LY96, MALT1, MAP2K4, MAP2K7, MAP3K1, MAP3K7, MAPK10, MAPK8, MAPK9, MASP1, MASP2, MBL2, MEF2C, MICB, MNDA, MOG,
MS4A1, MYD88, MYO1G, NCKAP1L, NCR1, NCR3, NFAM1, NFATC2, NFKB1, NFKBIA, NFKBID, NFKBIZ, NMI, NOS2, NR4A3, OAS1, PAK1, PAK2, PAK3, PDE4B, PDE4D, PIGR, PIK3AP1, PIK3CA, PIK3CD,
PLA2G6, PLCG1, PLCG2, PLD2, PLEKHA1, PLPP4, PRAM1, PRKCB, PRKCD, PRKCE, PRKCQ, PRKD2, PSG9, PTK2, PTPN22, PTPRC, PTPRJ, RAB11FIP2, RBCK1, RC3H1, RC3H2, RELA, RFTN1, RGCC, RIPK2,
RNF31, S100A14, SCIMP, SH2B2, SIVA1, SKAP1, SLA2, SLC39A6, SOS1, SPG21, SPPL3, SRC, STOML2, SYK, TBK1, TEC, THEMIS, THEMIS2, THY1, TICAM1, TICAM2, TIRAP, TLR2, TLR4, TLR5,
TNFRSF21, TNIP2, TNIP3, TRAC, TRAF3, TRAF6, TRB, TRBC1, TRBC2, TRDC, TRGC1, TRGC2, TRIL, TXK, TYROBP, UBE2N, VTCN1, WNK1, YES1, ZAP70, ZC3H12A, ZNF683

GO term: immune response-regulating cell surface receptor signaling pathway
The series of molecular signals initiated by an extracellular ligand binding to a receptor on the surface of the target cell capable of activating, perpetuating, or inhibiting an immune response.
Identifier: GO:0002768
Synonyms: immune response-regulating cell surface receptor signalling pathway
Parent terms: is a immune response-regulating signaling pathway; is a cell surface receptor signaling pathway
Child terms with annotated genes: immune response-activating cell surface receptor signaling pathway (241); immune response-inhibiting cell surface receptor signaling pathway (46); Fc receptor signaling pathway (57)
